GOBP_MITOTIC_CELL_CYCLE_CHECKPOINT_SIGNALING
Homo sapiens, MSigDB 2026.2.Hs, GO biological process

mitotic cell cycle checkpoint signaling

Exact source: GO:0007093

Members (139):
FOXN3, CCNB1, MAD2L1, FZR1, LCMT1, TTK, TICRR, TRIAP1, ATF2, SPC25, MDC1, RPS27L, PLK3, DTL, CHEK2, HASPIN, MAD2L2, CDC14B, TAOK3, NABP2, ZNF830, BUB1B, DGKZ, SKA3, RBBP8,
ATR, ZWILCH, INTS3, BRCC3, NAE1, MUC1, ETAA1, DBF4, WAC, SDE2, NDC80, CHMP4C, RFWD3, FANCD2, BUB3, CENPF, DYNC1H1, CDK5RAP3, TEX14, INIP, DYNLT3, SPC24, MAP3K20, PRKDC, BABAM2,
TSNAX, PRP4K, IK, CDC20, PRAP1, RAD17, CDK5RAP2, PLK1, NUF2, TRIM39, CDK2, RAD9B, RAD9A, CDC7, DYNLRB2, RPA2, TAOK1, NEK11, CCND1, INCENP, BLM, KNL1, DYNC1LI1, VPS4A, DUSP1,
DONSON, RAD50, DYNLL1, ZW10, MBTPS1, ZWINT, HUS1, BUB1, ATM, MUS81, HUS1B, KNTC1, DYNLL2, BARD1, MAD2L1BP, MAD1L1, KLHL22, BRCA1, RINT1, BIRC5, ANAPC15, UIMC1, MRE11, BRSK1, TIMELESS,
DYNC1I2, SPDL1, GEN1, PABIR1, AURKC, AURKB, TRIP13, SKA1, EME1, XRCC3, ZFYVE19, ZNF207, CDCA8, CHEK1, BABAM1, NOP53, CDKN1A, NBN, TIPIN, PPP1R10, CLSPN, DYNC1I1, MRNIP, FBXO31, TAOK2,
IER3, ABRAXAS1, TOPBP1, TPR, USP44, NABP1, APC, DYNLRB1, CHFR, TP53, EME2, CDK1, DYNLT1, SETMAR
